# Digitotalar Dysmorphism

Organism: Homo sapiens
Source: DisGeNET, curated associations
Class: Disease or Syndrome

Associated genes (6):
- MYBPC1 (myosin binding protein C1): score 0.30; ORPHANET; 1 papers
- MYH3 (myosin heavy chain 3): score 0.30; ORPHANET; 1 papers
- TNNI2 (troponin I2, fast skeletal type): score 0.30; ORPHANET; 1 papers
- TNNT3 (troponin T3, fast skeletal type): score 0.30; ORPHANET; 1 papers
- TPM2 (tropomyosin 2): score 0.30; ORPHANET; 1 papers
- NALCN (sodium leak channel, non-selective): score 0.30; ORPHANET; 1 papers

UMLS: C1852085
